# GO0001843 neural tube closure

Organism: Mus musculus
Source: miEAA, miRWalk GO mature

microRNAs (39):
mmu-let-7a-5p mmu-let-7b-5p mmu-let-7c-5p mmu-let-7e-5p mmu-miR-106b-5p mmu-miR-124-3p mmu-miR-125a-5p mmu-miR-125b-5p mmu-miR-128-3p mmu-miR-136-5p mmu-miR-141-3p mmu-miR-146a-5p mmu-miR-15a-5p mmu-miR-17-5p mmu-miR-181a-5p mmu-miR-190a-5p mmu-miR-192-5p mmu-miR-194-5p mmu-miR-19b-3p mmu-miR-200a-3p mmu-miR-200b-3p mmu-miR-200c-3p mmu-miR-20a-5p mmu-miR-215-5p mmu-miR-223-3p
mmu-miR-26a-5p mmu-miR-297a-5p mmu-miR-301b-3p mmu-miR-30e-5p mmu-miR-324-3p mmu-miR-340-5p mmu-miR-34b-5p mmu-miR-425-5p mmu-miR-429-3p mmu-miR-511-3p mmu-miR-541-5p mmu-miR-758-3p mmu-miR-7b-5p mmu-miR-9-5p
